# Double Outlet Right Ventricle

Organism: Homo sapiens
Source: Enrichr library DisGeNET
Set type: genes associated with a disease
Resource: https://www.disgenet.org

Genes (27):
- CERS1 (ceramide synthase 1)
- CFC1 (cryptic, EGF-CFC family member 1)
- CFC1B (cryptic, EGF-CFC family member 1B)
- CHD7 (chromodomain helicase DNA binding protein 7)
- DVL3 (dishevelled segment polarity protein 3)
- ECE1 (endothelin converting enzyme 1)
- FGFR2 (fibroblast growth factor receptor 2)
- GATA6 (GATA binding protein 6)
- GDF1 (growth differentiation factor 1)
- GPC3 (glypican 3)
- HAND1 (heart and neural crest derivatives expressed 1)
- MATR3 (matrin 3)
- MEF2C (myocyte enhancer factor 2C)
- MESP1 (mesoderm posterior bHLH transcription factor 1)
- MOSPD1 (motile sperm domain containing 1)
- NKX2-5 (NK2 homeobox 5)
- NKX2-6 (NK2 homeobox 6)
- PAX3 (paired box 3)
- PEX19 (peroxisomal biogenesis factor 19)
- PITX2 (paired like homeodomain 2)
- PKD1L1 (polycystin 1 like 1, transient receptor potential channel interacting)
- SEMA3E (semaphorin 3E)
- TBX1 (T-box transcription factor 1)
- WASHC5 (WASH complex subunit 5)
- YES1 (YES proto-oncogene 1, Src family tyrosine kinase)
- ZFPM2 (zinc finger protein, FOG family member 2)
- ZFPM2-AS1 (ZFPM2 antisense RNA 1)
